Organism: Homo sapiens
Source: MSigDB 2026.2.Hs, GO biological process

Members (561):
AARS2, ABCC1, ABHD17A, ABHD8, ACOD1, ADAM8, ADCY7, AGT, AGTR1, AIM2, AKIRIN2, AKT1, ALPK1, ANKRD17, AP1G1, AP3B1, APP, APPL1, APPL2, ARRB2, AURKB, BANF1, BCL10, BECN1, BIRC2,
BIRC3, BPIFB1, BRCC3, BTK, C1QBP, C2CD4A, C2CD4B, CACTIN, CADM1, CAMK2N1, CAMP, CARD8, CASP1, CASP12, CASP3, CASP4, CASP5, CASP6, CASR, CCDC134, CCDC92, CCL1, CCL15, CCL24, CCL3,
CCL5, CCL7, CCN4, CCR1, CCR2, CCR7, CD14, CD160, CD1D, CD226, CD24, CD274, CD300A, CD300LF, CD36, CD4, CD47, CD81, CEBPA, CEBPB, CFP, CGAS, CHUK, CLEC4E, CLEC6A,
CLEC7A, CLNK, CLOCK, CLPB, COLEC10, COLEC11, CPT1A, CPTP, CREB3L3, CREBBP, CRTAM, CSNK1A1, CTSS, CX3CL1, CYBA, CYLD, DAB2IP, DDT, DDX3X, DDX41, DDX60, DEFB114, DHX33, DHX35, DHX58,
DHX9, DRD2, DUOX1, ECSIT, EGFR, EIF2AK2, EMILIN1, EMILIN2, ENPP3, EP300, EPG5, ERBIN, EREG, ETS1, F2RL1, FADD, FAM120A, FBXL2, FCN1, FCN2, FCN3, FCRL3, FEM1A, FFAR2, FFAR3,
FPR2, FYN, GBP1, GBP2, GBP3, GBP5, GDI1, GFI1, GNA14, GNAS, GPATCH3, GPR108, GPR4, GPS2, GPSM3, GRAMD4, GRN, GRP, GRPR, GSDMD, GZMK, HAVCR2, HCK, HDAC6, HERC5,
HERC6, HEXIM1, HLA-C, HLA-E, HLA-F, HLA-G, HMGB1, HMGB2, HSP90AA1, HSP90B1, HSPA1A, HSPA1B, HSPA8, HSPD1, HTR2A, HYAL2, IFI16, IFI35, IFIH1, IFNB1, IFNG, IFNK, IKBKB, IKBKE, IL12A,
IL12B, IL13, IL15, IL16, IL17A, IL17F, IL17RA, IL18, IL1A, IL1B, IL1R1, IL1RAP, IL2, IL21, IL23A, IL33, IL33R, IL6, IL6ST, INAVA, IPO5, IRAK1, IRAK2, IRAK3, IRAK4,
IRF1, IRF2, IRF3, IRF5, IRF7, IRGM, ITCH, KARS1, KAT2A, KAT5, KCNK13, KCNK6, KIR2DL4, KIR2DS2, KLK3, KLRC1, KLRC2, KLRC3, KLRC4, KLRC4-KLRK1, KLRD1, KLRK1, LACC1, LAMP1, LAMP2,
LATS1, LATS2, LBP, LDLR, LGALS1, LGALS2, LGR4, LILRA2, LILRA4, LILRA5, LPL, LRCH4, LRRC14, LRRC19, LRRK2, LRSAM1, LTF, LY96, LYN, LYPLAL1, MAP2K6, MAP3K7, MAP3K8, MAPK1, MAPK13,
MAPK3, MAPK8, MAPKAPK2, MAPKAPK3, MARCHF5, MARK4, MASP1, MASP2, MATR3, MAVS, MBL2, MDK, MEF2C, MEFV, MFHAS1, MGST2, MIF, MIR126, MIR140, MIR142, MIR144, MIR146A, MIR149, MIR17, MIR181B1,
MIR19A, MIR200B, MIR200C, MIR206, MIR20A, MIR21, MIR210, MIR22, MIR4691, MIR520B, MIR520E, MIR708, MIR92A1, MMP12, MMP8, MMRN2, MNDA, MSR1, MUL1, MYD88, MYO1F, NAGK, NAIP, NAPEPLD, NCR3,
NEAT1, NECTIN2, NEK7, NFKBIA, NFKBIL1, NFKBIZ, NINJ1, NKG7, NLRC3, NLRC4, NLRC5, NLRP1, NLRP10, NLRP12, NLRP2B, NLRP3, NLRP6, NLRX1, NMI, NOD1, NOD2, NONO, NOP53, NPAS2, NPLOC4,
NPY5R, NR1D1, NR1H3, NR1H4, NUPR1, OAS1, OAS3, OASL, OGT, OPTN, OR6A2, OSM, OSMR, OTUD4, OTULIN, P2RX7, PAK1, PAK2, PAK3, PARK7, PARP1, PARP9, PCBP2, PDCD4, PDE2A,
PDPK1, PELI2, PENK, PGC, PHB1, PHB2, PIK3AP1, PIK3C3, PIK3R1, PIKFYVE, PJA2, PLA2G2A, PLA2G3, PLA2G5, PLA2G7, PLCG2, PLD3, PLSCR1, PLSCR2, POLR3B, POLR3C, POLR3D, POLR3F, POLR3G, PPP2CA,
PPP6C, PPT1, PQBP1, PRKCE, PRKD1, PRKDC, PRMT5, PSPC1, PTGER3, PTGER4, PTGS2, PTPN22, PTPRS, PUM1, PUM2, PVR, PYCARD, PYDC2, PYDC5, PYHIN1, RAB11FIP2, RAB7B, RAET1E, RAET1G, RALB,
RASGRP1, RASGRP4, RBM14, RBM47, REG3G, RELA, RFTN1, RIGI, RIOK3, RIPK1, RIPK2, RNF115, RNF125, RNF135, RNF144A, RNF170, RNF185, RNF220, RNF31, RNF34, RNF39, RPS19, RPS6KA3, RSAD2, RTN4,
S100A12, S100A14, S100A8, S100A9, SARM1, SCIMP, SEC14L1, SERPINE1, SETD4, SFPQ, SH2D1B, SIGLEC16, SIN3A, SIRAL1, SLAMF6, SLC15A2, SLC15A3, SLC15A4, SLC19A1, SLC46A2, SMAD6, SMPDL3A, SMPDL3B, SMURF1, SMURF2,
SNCA, SNX4, SPI1, SPSB3, SQSTM1, SRC, STAP1, STAT3, STING1, STMP1, SYK, TAB1, TAC1, TAFA3, TARBP2, TASL, TAX1BP1, TBK1, TGFB1, TICAM1, TICAM2, TIFA, TIFAB, TIRAP, TKFC,
TLR1, TLR10, TLR2, TLR3, TLR4, TLR5, TLR6, TLR7, TLR8, TLR9, TNF, TNFAIP3, TNFRSF11A, TNFRSF1A, TNFSF11, TNFSF18, TNFSF4, TNIP1, TNIP2, TNIP3, TOMM70, TRADD, TRAF1, TRAF2, TRAF3,
TRAF3IP3, TRAF6, TREM2, TREML4, TREX1, TRIL, TRIM10, TRIM11, TRIM15, TRIM25, TRIM3, TRIM31, TRIM32, TRIM41, TRIM5, TRIM56, TRIM6, TRIM62, TRIM65, TRIM69, TRPV4, TSLP, TSPAN6, TTBK1, TTC1,
TXK, TYRO3, TYROBP, UBE2K, UBQLN1, UCN, UFD1, UNC93B1, USP15, USP17L2, USP18, USP27X, USP29, USP50, VAMP7, VAMP8, WDFY1, WNT5A, XIAP, XRCC5, XRCC6, YWHAE, ZBP1, ZC3HAV1, ZCCHC3,
ZDHHC1, ZDHHC12, ZDHHC18, ZDHHC3, ZDHHC4, ZDHHC5, ZDHHC9, ZNFX1, ZNRF1, ZNRF4, ZP3

Gene list: GOBP_POSITIVE_REGULATION_OF_DEFENSE_RESPONSE
positive regulation of defense response
Exact source: GO:0031349
